Relations of Homo sapiens KCNS3 in curated interaction databases, through Pathway Commons

KCNS3 interacts with ANKRD13C (IntAct/BioGRID) [PMID 28514442, 33961781]; ATP2A3 (IntAct/BioGRID) [PMID 28514442, 33961781]; C1orf43 (IntAct/BioGRID) [PMID 28514442, 33961781]; C2CD2L (IntAct/BioGRID) [PMID 28514442, 33961781]; CYP51A1 (BioGRID) [PMID 33961781]; DNAJC18 (IntAct/BioGRID) [PMID 28514442, 33961781]; ENTREP3 (IntAct/BioGRID) [PMID 28514442, 33961781]; EPHX1 (IntAct/BioGRID) [PMID 28514442, 33961781]; FIGNL1 (IntAct/BioGRID) [PMID 28514442]; FNTB (IntAct/BioGRID) [PMID 28514442, 33961781]; GOLIM4 (IntAct/BioGRID) [PMID 28514442, 33961781]; HCLS1 (BioGRID) [PMID 33961781]; HMGCR (IntAct/BioGRID) [PMID 28514442, 33961781]; HSP90AA1 (BioGRID) [PMID 22939624]; HSP90AB1 (IntAct) [PMID 22939624]; JPH1 (IntAct/BioGRID) [PMID 28514442]; KCNB1 (BioGRID/HPRD) [PMID 9362476]; KCNB2 (IntAct/BioGRID) [PMID 28514442, 33961781]; KCNQ5 (IntAct/BioGRID) [PMID 28514442, 33961781]; PDE3B (IntAct/BioGRID) [PMID 28514442, 33961781]; PDZD8 (IntAct/BioGRID) [PMID 28514442, 33961781]; PIGA (IntAct/BioGRID) [PMID 28514442, 33961781]; PLD6 (IntAct/BioGRID) [PMID 28514442, 33961781]; PNPLA6 (IntAct/BioGRID) [PMID 28514442, 33961781]; REEP4 (IntAct/BioGRID) [PMID 28514442, 33961781].
KCNS3 interacts with RETSAT (IntAct/BioGRID) [PMID 28514442, 33961781]; RHBDF2 (IntAct/BioGRID) [PMID 28514442, 33961781]; ST7L (IntAct/BioGRID) [PMID 28514442, 33961781]; SUCO (IntAct/BioGRID) [PMID 28514442, 33961781]; SUN1 (IntAct/BioGRID) [PMID 28514442, 33961781]; TAOK2 (IntAct/BioGRID) [PMID 28514442, 33961781]; TAPT1 (IntAct/BioGRID) [PMID 28514442, 33961781]; TYW1 (IntAct/BioGRID) [PMID 28514442, 33961781]; UBB (IntAct/BioGRID) [PMID 28514442, 33961781]; UPK3BL1 (IntAct/BioGRID) [PMID 28514442, 33961781]; VANGL2 (IntAct/BioGRID) [PMID 28514442, 33961781]; ZDHHC9 (IntAct/BioGRID) [PMID 28514442, 33961781].